PMC6749995 F4
Homo sapiens, Enrichr library PFOCR Pathways 2023

Study: PMC6749995
Set type: genes read from a pathway figure of a published paper
Resource: https://pfocr.wikipathways.org/

Genes (19):
- S100A8 (S100 calcium binding protein A8)
- IL1B (interleukin 1 beta)
- ALOX5 (arachidonate 5-lipoxygenase)
- CXCR2 (C-X-C motif chemokine receptor 2)
- TNF (tumor necrosis factor)
- CCL2 (C-C motif chemokine ligand 2)
- CCR2 (C-C motif chemokine receptor 2)
- CXCL12 (C-X-C motif chemokine ligand 12)
- CCL5 (C-C motif chemokine ligand 5)
- CXCL5 (C-X-C motif chemokine ligand 5)
- MET (MET proto-oncogene, receptor tyrosine kinase)
- S100A9 (S100 calcium binding protein A9)
- CCL12
- CCL3 (C-C motif chemokine ligand 3)
- PIGF (phosphatidylinositol glycan anchor biosynthesis class F)
- CCL4 (C-C motif chemokine ligand 4)
- MMP9 (matrix metallopeptidase 9)
- TLR4 (toll like receptor 4)
- CR1 (complement C3b/C4b receptor 1 (Knops blood group))
